Organism: Homo sapiens
Source: HGNC gene groups

Members (5):
SFXN1, SFXN2, SFXN3, SFXN4, SFXN5

Gene group: Solute carrier family 56, sideroflexins (SLC56, SFXN)
References: PMID:15864810, PMID:33260588.
Identifier: HGNC group 746
Parent terms: subgroup of Solute carrier families (SLC)
